Organism: Homo sapiens
Source: Harmonizome dataset HMDB Metabolites of Enzymes
Set type: metabolite
Association: protein-metabolite associations by manual literature curation
Measurement: association by literature curation

Genes (34):
- MOGAT1 (monoacylglycerol O-acyltransferase 1)
- APOE (apolipoprotein E)
- LPL (lipoprotein lipase)
- DGAT2 (diacylglycerol O-acyltransferase 2)
- PNPLA4 (patatin like domain 4, phospholipase and triacylglycerol lipase)
- CEL (carboxyl ester lipase)
- APOC3 (apolipoprotein C3)
- PNPLA3 (patatin like domain 3, 1-acylglycerol-3-phosphate O-acyltransferase)
- PNLIPRP2 (pancreatic lipase related protein 2 (gene/pseudogene))
- LIPG (lipase G, endothelial type)
- PNLIP (pancreatic lipase)
- MOGAT2 (monoacylglycerol O-acyltransferase 2)
- MOGAT3 (monoacylglycerol O-acyltransferase 3)
- LIPE (lipase E, hormone sensitive type)
- PNLIPRP1 (pancreatic lipase related protein 1)
- LIPC (lipase C, hepatic type)
- APOB (apolipoprotein B)
- PLB1 (phospholipase B1)
- CES1 (carboxylesterase 1)
- APOA4 (apolipoprotein A4)
- CETP (cholesteryl ester transfer protein)
- APOA5 (apolipoprotein A5)
- APOA1 (apolipoprotein A1)
- LIPA (lipase A, lysosomal acid type)
- SLC27A1 (solute carrier family 27 member 1)
- CD36 (CD36 molecule (CD36 blood group))
- CPT1A (carnitine palmitoyltransferase 1A)
- DGAT1 (diacylglycerol O-acyltransferase 1)
- MTTP (microsomal triglyceride transfer protein)
- LIPF (lipase F, gastric type)
- CPT2 (carnitine palmitoyltransferase 2)
- MGLL (monoglyceride lipase)
- CPT1B (carnitine palmitoyltransferase 1B)
- P4HB (prolyl 4-hydroxylase subunit beta)

Set: TG(22:0/22:4(7Z,10Z,13Z,16Z)/18:4(6Z,9Z,12Z,15Z))
Link: http://www.hmdb.ca/metabolites/HMDB46800
